# REPIN1 human tf ARCHS4 coexpression

Organism: Homo sapiens
Source: Enrichr library ARCHS4 TFs Coexp
Set type: genes whose expression correlates most with the named gene across public RNA-seq samples
Resource: http://amp.pharm.mssm.edu/archs4

Genes (299):
ABL1 ACADVL ACIN1 ADAM15 AGPAT3 AKT1 AKT1S1 AKT2 ANAPC2 ANKRD52 AP1B1 AP3D1 APH1A ARFGAP1 ARHGDIA ATAD3A ATF4 ATN1 ATP13A1 ATP1A1 ATXN2L ATXN7L3 AXIN1 BAG6 BLTP2
BOP1 BSG BTBD2 CABIN1 CAPN15 CAPNS1 CARM1 CCAR2 CDC37 CENPB CERS2 CHERP CHMP4B CHTF8 CIC CIZ1 CLASRP CLCN7 CMTR1 CNNM3 CNOT3 CPSF1 CPSF7 CSK CSNK1G2
CTDNEP1 DAZAP1 DCAF15 DDX54 DHX38 DLST DNM2 DOT1L DPP7 DUS1L DVL1 DVL3 EDC4 EEF2 EIF3B EIF4G1 EIF4H EML3 ERF ERGIC1 ESRRA FAM120A FASN FASTK FBRS
FBRSL1 FBXL19 FBXW5 FUS FZR1 GAK GANAB GATAD2A GCN1 GIGYF1 GIT1 GLYR1 GNB2 GRINA GRK2 GSK3A GTF3C1 GTPBP6 H1-10 HCFC1 HDAC10 HDGF HIRA HNRNPL HNRNPUL1
HNRNPUL2 HNRNPUL2-BSCL2 HSF1 ILF3 ILRUN INCENP INF2 INO80E INPPL1 INTS1 IRAK1 IRF2BP1 KAT2A KDM5C KHSRP KIAA2013 KLF16 KLHL17 LARP1 LENG8 LMNB2 LONP1 LRFN4 LRP5 LSM14B
LZTS2 MAP2K2 MAP3K11 MAPKAPK2 MARK2 MAZ MBD3 MCM3AP MED12 MEN1 MGAT4B MID1IP1 MINK1 MKNK2 MLEC MLLT1 MLLT6 MOGS MTA1 MTA2 MYBBP1A MYO18A NACC1 NCOR2 NDOR1
NELFB NEURL4 NFE2L1 NOP53 NOP9 NUCB1 NUMA1 NUP210 OGDH OGFR P4HB PABPC4 PBX2 PCBP1 PCNX3 PES1 PFKL PIEZO1 PIK3R2 PKD1P1 PKN1 PLXNB2 POLG POLRMT POM121
PPDPF PPP1R12C PPP1R9B PPP6R1 PRKACA PRKCSH PRPF19 PRPF8 PRR12 PRRC2A PRRC2B PSMD3 PTBP1 PTGES2 PTPA PTPN23 RAB1B RAB35 RABL6 RAD23B RAI1 RALY RAVER1 RECQL4 REXO1
RHOT2 RNF187 RNF40 RP11-958N24.1 RPL23AP42 RPL28 RPL7A RPL8 RPS2 RPS6KA4 RUSF1 SART1 SBF1 SCAF1 SCAP SCRIB SCYL1 SDF4 SEC16A SENP3 SEPTIN9 SETD1A SF1 SF3A1 SF3A2
SF3B2 SH2B1 SH3GLB2 SLC25A10 SLC2A4RG SLC38A10 SLC39A7 SLC4A2 SMARCD1 SMARCD2 SMG5 SMPD4 SND1 SNRNP200 SNRNP70 SREBF1 SREBF2 SRRM2 SRRT SSRP1 STK11 STRN4 SUPT5H SUPT6H SYMPK
SYVN1 SZRD1 TAF15 TAOK2 TBC1D9B TCF3 TELO2 THOP1 TLE5 TMEM129 TMEM250 TMEM259 TMEM94 TMUB1 TNPO2 TNRC18 TRAF4 TRAF7 TRIM28 TRRAP TTLL12 TYK2 U2AF2 UBA1 UBE2M
UBTF UPF1 USF2 USP19 USP5 VARS1 VPS51 WDTC1 WIZ XAB2 ZBTB12 ZBTB7B ZC3H7B ZDHHC8 ZMIZ2 ZNF282 ZNF316 ZNF512B ZNF598 ZNF664 ZNF768 ZNF777 ZNF787 ZNF865
